Organism: Homo sapiens
Source: miEAA, GO Annotations indirect mature

microRNAs (1):
hsa-miR-335-5p

microRNA set: regulation of T-helper 1 cell differentiation (GO:0045625)
